HMGCR
Homo sapiens, miEAA, NPInter mature

microRNAs (91):
hsa-miR-1-3p hsa-miR-1233-3p hsa-miR-1257 hsa-miR-125a-3p hsa-miR-125b-1-3p hsa-miR-1276 hsa-miR-1296-5p hsa-miR-1305 hsa-miR-1323 hsa-miR-139-3p hsa-miR-141-3p hsa-miR-144-3p hsa-miR-146a-3p hsa-miR-146b-3p hsa-miR-149-3p hsa-miR-16-2-3p hsa-miR-188-3p hsa-miR-195-3p hsa-miR-196b-3p hsa-miR-204-5p hsa-miR-206 hsa-miR-21-3p hsa-miR-211-5p hsa-miR-216b-5p hsa-miR-221-3p
hsa-miR-224-3p hsa-miR-25-3p hsa-miR-29b-2-5p hsa-miR-302b-3p hsa-miR-302c-3p hsa-miR-302d-3p hsa-miR-3065-3p hsa-miR-30a-3p hsa-miR-30c-1-3p hsa-miR-30d-3p hsa-miR-30e-3p hsa-miR-3128 hsa-miR-3133 hsa-miR-3163 hsa-miR-3166 hsa-miR-32-3p hsa-miR-320a-3p hsa-miR-320b hsa-miR-320c hsa-miR-320d hsa-miR-338-3p hsa-miR-339-5p hsa-miR-33a-3p hsa-miR-34a-3p hsa-miR-34b-3p
hsa-miR-34c-3p hsa-miR-362-5p hsa-miR-363-3p hsa-miR-367-3p hsa-miR-377-3p hsa-miR-4257 hsa-miR-4307 hsa-miR-4324 hsa-miR-4458 hsa-miR-486-3p hsa-miR-493-3p hsa-miR-496 hsa-miR-500a-3p hsa-miR-513b-5p hsa-miR-513c-5p hsa-miR-520d-3p hsa-miR-524-3p hsa-miR-548b-3p hsa-miR-548c-3p hsa-miR-548h-5p hsa-miR-548j-5p hsa-miR-548m hsa-miR-548o-3p hsa-miR-548v hsa-miR-548w
hsa-miR-578 hsa-miR-588 hsa-miR-590-3p hsa-miR-613 hsa-miR-615-3p hsa-miR-653-5p hsa-miR-664a-3p hsa-miR-6866-3p hsa-miR-760 hsa-miR-765 hsa-miR-873-5p hsa-miR-875-3p hsa-miR-892b hsa-miR-92a-1-5p hsa-miR-92b-3p hsa-miR-942-5p
